# spinocerebellar ataxia 17

Organism: Xenopus tropicalis
Source: Alliance of Genome Resources disease annotations
Evidence codes: IEA electronic annotation

An autosomal dominant cerebellar ataxia that is characterized by chorea, dementia, dystonia, spasiticity and seizure, has material basis in CAG repeat expansion in the TBP gene.

Associated genes (2):
- tbp (TATA-box binding protein): implicated via orthology, IEA based on SPT15 (Sce), TBP (Hsa), Tbp (Mmu)
- tbpl2 (TATA-box binding protein like 2): implicated via orthology, IEA based on SPT15 (Sce)

Identifier: DOID:0050967
Synonyms: cerebelloparenchymal disorder II; CPD2; CPD, late-onset recessive type; HDL4; Huntington's Disease-Like 4; Huntington Disease-Like 4
Parent terms: is a digenic disease; is a autosomal dominant cerebellar ataxia; is a olivopontocerebellar atrophy
